Organism: Homo sapiens
Source: Probes & Drugs

Targets (8):
- ALDH1A1 (aldehyde dehydrogenase 1 family member A1): biochemical pActivity 5.55
- CTSB (cathepsin B): covalent
- CYP2B1: biochemical pActivity 5.24
- CYP3A4 (cytochrome P450 family 3 subfamily A member 4): biochemical pActivity 4.6
- HPGD (15-hydroxyprostaglandin dehydrogenase): biochemical pActivity 4.5
- MIF (macrophage migration inhibitory factor): covalent; biochemical pActivity 6.27; cellular pActivity 6.27
- RORC (RAR related orphan receptor C): biochemical pActivity 4.95
- TRPA1 (transient receptor potential cation channel subfamily A member 1): activator; covalent; biochemical pActivity 6.5; cellular pActivity 4.81

Compound: BENZYL ISOTHIOCYANATE
